Organism: Homo sapiens
Source: Probes & Drugs

Targets (21):
- ADORA3 (adenosine A3 receptor): biochemical pActivity 4.92
- ADRA2C (adrenoceptor alpha 2C): biochemical pActivity 4.85
- CHRM1 (cholinergic receptor muscarinic 1): biochemical pActivity 4.62
- CSF1R (colony stimulating factor 1 receptor): substrate
- DRD3 (dopamine receptor D3): biochemical pActivity 4.68
- ETV6 (ETS variant transcription factor 6): cellular pActivity 6.2
- FGFR1 (fibroblast growth factor receptor 1): inhibitor; biochemical pActivity 8.94; cellular pActivity 7.08
- FGFR2 (fibroblast growth factor receptor 2): inhibitor; biochemical pActivity 8.64
- FGFR3 (fibroblast growth factor receptor 3): inhibitor; biochemical pActivity 8.52; cellular pActivity 8.16
- FGFR4 (fibroblast growth factor receptor 4): inhibitor; biochemical pActivity 8.25; cellular pActivity 8.42
- HTR2B (5-hydroxytryptamine receptor 2B): cellular pActivity 5.39
- KDR (kinase insert domain receptor): substrate, inhibitor; biochemical pActivity 7.44; cellular pActivity 6.46
- KIT (KIT proto-oncogene, receptor tyrosine kinase): substrate
- OPRD1 (opioid receptor delta 1): biochemical pActivity 4.64
- PDE4D (phosphodiesterase 4D): biochemical pActivity 5.22
- PDGFRA (platelet derived growth factor receptor alpha): substrate
- PDGFRB (platelet derived growth factor receptor beta): substrate
- RET (ret proto-oncogene): substrate
- SLC6A2 (solute carrier family 6 member 2): biochemical pActivity 5.06
- SLC6A3 (solute carrier family 6 member 3): biochemical pActivity 5.11
- SLC6A4 (solute carrier family 6 member 4): biochemical pActivity 5.64

Compound: erdafitinib
